# PMC8097933-12885 2021 8233 MOESM1 ESM.docx-0-BUB1B BUB1B

Organism: Homo sapiens
Source: Enrichr library Rummagene kinases
Set type: gene sets mined from supplementary tables of open-access papers
Resource: https://rummagene.com/

Genes (52):
CHEK1 CKS1B CYP2C9 CREB1 DCC CDKN2C CDK12 DDB2 CD79A CDK8 CYP2D7 CTNNB1 CEBPA CCNE1 COL1A1 CREBBP DAXX DICER1 CDH1 CIC CDK4 DDIT3 CHEK2 DPYD CDH5
CTNNA1 CD79B CDH20 CRTC1 CMPK1 CDK6 CYP2D6 CDH2 CRBN CYLD CYP2C19 CSMD3 DNMT3A CSF1R CRKL CCND2 DDR2 CDKN2A CYP2C18 CDKN2B CBL DEK CDH11 CDC73 CARD11
KNL1 CCND1

Study: PMC8097933
